Organism: Mus musculus
Source: Mouse Genome Informatics, Mammalian Phenotype annotations of single-gene genotypes

Genes whose perturbation gives this phenotype (1):
- Foxf2 (forkhead box F2): Foxf2<tm1Miu>/Foxf2<tm1Miu> PMID:12812790

Further genes annotated to more specific terms (4):
- Rarb (retinoic acid receptor, beta)
- Rarg (retinoic acid receptor, gamma)
- Tmem53 (transmembrane protein 53)
- Tnfsf11 (tumor necrosis factor (ligand) superfamily, member 11)

Phenotype: abnormal optic canal morphology
any structural anomaly of the short canal through the orbitosphenoid bone at the apex of the orbit that gives passage to the optic nerve and the ophthalmic artery; the optic foramen is the opening to the optic canal
Identifier: MP:0010704
Synonyms: abnormal optic foramen morphology
Parent terms: is a abnormal orbitosphenoid bone morphology; is a abnormal cranial foramen morphology
Child terms with annotated genes: absent metoptic pillar (2); optic canal stenosis (2)
